Oxaprozin Action Pathway
Homo sapiens, PathWhiz, Enrichment Map gene sets

Identifier: PW000262

Genes (29):
- AKR1C3 (aldo-keto reductase family 1 member C3)
- ALOX12 (arachidonate 12-lipoxygenase, 12S type)
- ALOX12B (arachidonate 12-lipoxygenase, 12R type)
- ALOX15 (arachidonate 15-lipoxygenase)
- ALOX15B (arachidonate 15-lipoxygenase type B)
- ALOX5 (arachidonate 5-lipoxygenase)
- CBR1 (carbonyl reductase 1)
- CYP2B6 (cytochrome P450 family 2 subfamily B member 6)
- CYP2C8 (cytochrome P450 family 2 subfamily C member 8)
- CYP2E1 (cytochrome P450 family 2 subfamily E member 1)
- CYP2J2 (cytochrome P450 family 2 subfamily J member 2)
- CYP2U1 (cytochrome P450 family 2 subfamily U member 1)
- CYP4A11 (cytochrome P450 family 4 subfamily A member 11)
- CYP4F2 (cytochrome P450 family 4 subfamily F member 2)
- CYP4F3 (cytochrome P450 family 4 subfamily F member 3)
- CYP4F8 (cytochrome P450 family 4 subfamily F member 8)
- EPHX2 (epoxide hydrolase 2)
- GGT1 (gamma-glutamyltransferase 1)
- GPX1 (glutathione peroxidase 1)
- LTA4H (leukotriene A4 hydrolase)
- LTC4S (leukotriene C4 synthase)
- PLA2G4B (phospholipase A2 group IVB)
- PRXL2B (peroxiredoxin like 2B)
- PTGDS (prostaglandin D2 synthase)
- PTGES (prostaglandin E synthase)
- PTGIS (prostaglandin I2 synthase)
- PTGS1 (prostaglandin-endoperoxide synthase 1)
- PTGS2 (prostaglandin-endoperoxide synthase 2)
- TBXAS1 (thromboxane A synthase 1)
